Organism: Homo sapiens
Source: Probes & Drugs

Targets (16):
- ALDH1A1 (aldehyde dehydrogenase 1 family member A1): biochemical pActivity 4.6
- ALOX12 (arachidonate 12-lipoxygenase, 12S type): biochemical pActivity 5.35
- ALOX15 (arachidonate 15-lipoxygenase): inhibitor; biochemical pActivity 6.7; cellular pActivity 6.48
- CASP1 (caspase 1): biochemical pActivity 4.6
- CASP7 (caspase 7): biochemical pActivity 4.6
- GAA (alpha glucosidase): biochemical pActivity 4.5
- GLA (galactosidase alpha): biochemical pActivity 4.55
- HCRTR1 (hypocretin receptor 1): cellular pActivity 5.76
- HPGD (15-hydroxyprostaglandin dehydrogenase): biochemical pActivity 5.25
- HSD17B10 (hydroxysteroid 17-beta dehydrogenase 10): biochemical pActivity 5.2
- KDM4E (lysine demethylase 4E): biochemical pActivity 4.6
- KMT2A (lysine methyltransferase 2A): biochemical pActivity 4.55
- LEF: biochemical pActivity 4.9
- MEN1 (menin 1): biochemical pActivity 4.55
- POLB (DNA polymerase beta): biochemical pActivity 4.7
- TSHR (thyroid stimulating hormone receptor): biochemical pActivity 7.0

Compound: ML351
